manchette disassembly
Macaca mulatta, Gene Ontology annotations

The disaggregation of a manchette into its constituent components.

Identifier: GO:1905199
Parent terms: is a cellular component disassembly; part of spermatid development
Aspect: biological process
Evidence codes: IEA electronic annotation

Genes annotated directly (1):
- RSPH6A (radial spoke head 6 homolog A): involved in, IEA
